Organism: Drosophila melanogaster
Source: Gene Ontology annotations
Aspect: biological process
Evidence codes: IBA biological aspect of ancestor

Genes annotated directly (1):
- Nipped-B (Nipped-B): involved in, IBA

GO term: establishment of protein localization to chromatin
The directed movement of a protein to a part of a chromosome that is organized into chromatin.
Identifier: GO:0071169
Synonyms: establishment of protein localisation to chromatin
Parent terms: is a establishment of protein localization to chromosome
